Transcription factor: FOXK1 (forkhead box K1)
Species: Homo sapiens
Database: ChEA3 tissue library, muscle
Content: genes co-expressed with the factor in samples of this tissue

Co-expressed genes (300):
RREB1, HERC2, FAM193A, KMT2D, EHMT1, TNRC6C, ARID1B, OBSCN, UVSSA, DNHD1, HUWE1, PKD1, NUTM2G, CLEC16A, ZC3H4, ZFYVE26, ZZEF1, HECTD4, INSR, FLRT1, CREBBP, LMTK2, IRGQ, RPTOR, VPS53,
CLK3, MAVS, ACAP1, BRD1, ZXDC, KDM3B, ST3GAL2, RP11-1023L17.2, DIP2A, CIITA, CBFA2T2, SETBP1, HTT, SPATA31G1, OTUD7B, CASTOR2, SPDYE10, DNMT3A, GCN1, AGO1, RP11-188C12.2, FGD2, ARHGEF11, MECP2, KANSL1,
CECR2, ANKMY1, TBC1D24, PPARGC1B, UBR4, CROCCP3, LINC02210, PLEC, TRAPPC12, CASZ1, KDM2B, SPDYE16, MYO18B, DENND1A, HMCN2, ZBTB16, PPP1R26P1, AF121897.4, CICP27, TLN2, CELF1, RBSN, MTOR, POLR2J3, RP11-823P9.3,
ZNF70, ACSF3, FP325331.1, TRPV1, LIG3, ITIH6, SPEN, SNX27, RP11-235E17.2, RP11-216M21.1, KMT2C, RYR1, GTF3C1, ZNF264, MIDEAS, DNAH1, CHD2, CHD7, TNRC6B, TMEM120B, ZBTB12BP, ZBTB40, RBM15, KAT6A, ZNF814,
ATG2A, GATAD2B, WASH5P, NUTM2D, BTBD18, AP000347.2, SPTB, GARRE1, ZSCAN25, ZNF142, AFF1, STAG3, EP300, DIS3L2, SLC52A1, DIDO1, BRF1, SFSWAP, VPS13D, NUTM2B, XPNPEP3, SCAND2P, SHANK3, RP11-98J23.1, MYO18A,
CAMSAP1, ASH1L, MAPKAPK5, TACC2, ZNF516, ZNF496, SVIL, NCOR1, ZFPM2, CICP14, SLC22A20P, GIGYF2, EEF2K, JARID2, WNK2, NOL9, RP11-368J22.2, ZNF445, AC004019.10, ZNF407, MDN1, SOX13, IGSF9B, MTMR3, STYXL2,
CYP2D6, HDAC4, ZNF250, SPDYE2, PCNT, LRRC37A2, ZNF500, EP400, TRRAP, NRDE2, SHROOM4, MDM4, TNIK, TAS1R3, SFXN5, SLC13A4, MICAL3, FSTL4, MAP4, CXCR6, KRT17P8, ZNF423, KIAA1671, LONP2, LRCH3,
ZNF213, PKD1P6, PLEKHM3, LRIG2, SDHAP2, L3MBTL1, PROM2, ATXN1, MRTFB, LARP4B, ZNF236, CLASP1, AKAP13, GSE1, TTBK2, PHF12, FHIP1A, MSANTD1, PLEKHM1P1, KAT6B, ZNF587, NSD1, SLC35E2A, DMD, EXOSC6,
YBX2, SPEG, UBAP1L, KDM4B, MCM3AP, SLC25A45, TFAP4, KIAA1217, ACACB, NBEA, RUBCN, TTN, TAF1, KMT2A, PER2, TTC7B, MTR, PGPEP1, RP11-175B9.2, NUMA1, MED13L, TTC28, SMYD4, PHRF1, INTS1,
SIK3, RALGAPA2, UBN2, NEB, IBA57, AHDC1, GGT6, UBE2O, SLC51A, GBF1, TEP1, SH3BP2, ZNF609, MAST4, PKD1L1, TAF8, TRMT44, AMBRA1, ZNF532, KRT18P31, ZNF652, SPDYE5, GTF2IRD1, OPA3, ZNF592,
MCF2L, RP11-124L9.1, PHYKPL, CHST12, SZT2, LAT2, WDR7, ANK2, ELOA3P, USP31, POLR2J2, CEP104, PRDM2, SFMBT2, FCSK, RBM33, ASPSCR1, ZNF7, INPP4A, NFIA, FAM186B, ZBTB37, PPP1R9A, FBXL20, PARD3,
MADD, CHD6, GPATCH2L, LRRC30, GFOD1, BCAS3, TYRO3P, SSH2, ACOX1, SPG7, CLN8, IQCN, P2RX5-TAX1BP3, MPV17L, SH3GL1P1, SEPTIN1, ALPK3, HCFC1, CATSPERG, TPPP, ACVR2B, UBOX5, CDS2, FBXL18, PKD1P1
